Phenotype: Chronic active EBV infection
Species: Homo sapiens
Database: Human Phenotype Ontology gene annotations
Description: Chronic active Epstein-Barr virus (EBV) infection is an uncommon outcome of EBV infection and may present as a waxing and waning or fulminant syndrome. Unlike acute infectious mononucleosis, wherein EBV establishes lifelong infection and survives by maintaining a delicate balance with the host as a latent infection, in chronic active EBV infection the host-virus balance is disturbed.
Identifier: HP:0032204
Synonyms: Chronic active Epstein-Barr virus infection; Persistent Epstein-Barr virus infection; Recurrent Epstein-Barr virus infection
Parent terms: is a Chronic infection; is a Unusual EBV infection

Genes with this phenotype in their diseases (4):
- PIK3CD (phosphatidylinositol-4,5-bisphosphate 3-kinase catalytic subunit delta): Activated PI3K-delta syndrome 1 (ORPHA:693661, occasional)
- PIK3R1 (phosphoinositide-3-kinase regulatory subunit 1): Activated PI3K-delta syndrome 2 (ORPHA:693681, occasional)
- MAGT1 (magnesium transporter 1): X-linked immunodeficiency with magnesium defect, Epstein-Barr virus infection and neoplasia (OMIM:300853, 2/2)
- IRF8 (interferon regulatory factor 8): immunodeficiency 32B (OMIM:226990)
